Gene list: MYOSIN FILAMENT
Species: Homo sapiens
Database: Enrichr library COMPARTMENTS Curated 2025
Set type: proteins located in a subcellular compartment
Resource: https://compartments.jensenlab.org/Search

Genes (19):
- ACTG2 (actin gamma 2, smooth muscle)
- MYBPC3 (myosin binding protein C3)
- MYH1 (myosin heavy chain 1)
- MYH10 (myosin heavy chain 10)
- MYH11 (myosin heavy chain 11)
- MYH13 (myosin heavy chain 13)
- MYH14 (myosin heavy chain 14)
- MYH15 (myosin heavy chain 15)
- MYH2 (myosin heavy chain 2)
- MYH3 (myosin heavy chain 3)
- MYH4 (myosin heavy chain 4)
- MYH6 (myosin heavy chain 6)
- MYH7 (myosin heavy chain 7)
- MYH7B (myosin heavy chain 7B)
- MYH8 (myosin heavy chain 8)
- MYH9 (myosin heavy chain 9)
- MYO18A (myosin XVIIIA)
- MYO18B (myosin XVIIIB)
- MYOM1 (myomesin 1)
